# COL27A1

Organism: Homo sapiens
Source: Harmonizome dataset Pathway Commons Protein-Protein Interactions
Set type: interacting protein
Association: protein-protein associations from low-throughput or high-throughput protein-protein interaction data
Measurement: association by data aggregation

collagen, type XXVII, alpha 1. This gene encodes a member of the fibrillar collagen family, and plays a role during the calcification of cartilage and the transition of cartilage to bone. The encoded protein product is a preproprotein. It includes an N-terminal signal peptide, which is followed by an N-terminal propetide, mature peptide and a C-terminal propeptide. The N-terminal propeptide contains thrombospondin N-terminal-like and laminin G-like domains. The mature peptide is a major triple-helical region. The C-terminal propeptide, also known as COLFI domain, plays crucial roles in tissue growth and repair. Mutations in this gene cause Steel syndrome. Alternatively spliced transcript variants have been found, but the full-length nature of some variants has not been determined. [provided by RefSeq, Sep 2014] (NCBI Entrez Gene Database, 85301)

Genes (19):
ADAMTS14, TLL2, CRTAP, ADAMTS2, COLGALT2, BMP1, P3H3, FYN, ADAMTS3, PLOD3, PPIB, P3H2, PCOLCE, PLOD1, P3H1, PCOLCE2, COLGALT1, TLL1, PLOD2

Link: http://www.ncbi.nlm.nih.gov/gene/85301
